GO term: synaptic ribbon
Species: Canis lupus familiaris
Database: Gene Ontology annotations
Description: A non-membrane bound, electron dense structure associated that extends perpendicular to the presynaptic membrane in ribbon synapses. The ribbon's surface is studded with small particles to which synaptic vesicles tether via fine filaments. The tethered vesicles function as a pool, several fold greater than the docked pool available for fast release, which supports sustained release of vesicles. Synaptic ribbons may be plate like or spherical.
Identifier: GO:0098681
Parent terms: is a intracellular membraneless organelle
Aspect: cellular component
Evidence codes: IEA electronic annotation

Genes annotated directly (1):
- CACNA1D (calcium voltage-gated channel subunit alpha1 D): is active in, IEA
